Gene list: RME(WBbt:0005399)
Species: Caenorhabditis elegans
Database: WormEnrichr library Anatomic Associations WormBase 2018
Set type: genes associated with an anatomical structure

Genes (37):
pdfr-1, ser-2, madd-4, mod-1, ahr-1, unc-9, rig-4, pdf-1, msi-1, srab-4, nhr-67, unc-7, lim-4, unc-46, alr-1, dsh-1, cwn-2, unc-25, rig-6, wrk-1, glr-5, acr-14, snf-11, cam-1, abi-1,
glr-1, avr-15, add-1, sox-2, vav-1, lim-6, ntr-2, ceh-17, ceh-10, slt-1, unc-47, magi-1
